PDLIM3
Homo sapiens, miEAA, miRTarBase mature

microRNAs (42):
- hsa-miR-192-5p
- hsa-miR-670-3p
- hsa-miR-3152-5p
- hsa-miR-3650
- hsa-miR-6829-3p
- hsa-miR-1304-3p
- hsa-miR-548s
- hsa-miR-6791-3p
- hsa-miR-6131
- hsa-miR-1238-3p
- hsa-miR-3615
- hsa-miR-4772-3p
- hsa-miR-7158-3p
- hsa-miR-2116-3p
- hsa-miR-6778-3p
- hsa-miR-4774-3p
- hsa-miR-378a-5p
- hsa-miR-215-5p
- hsa-miR-4519
- hsa-miR-664b-3p
- hsa-miR-4755-3p
- hsa-miR-3187-3p
- hsa-miR-4635
- hsa-miR-6813-3p
- hsa-miR-6821-3p
- hsa-miR-6741-3p
- hsa-miR-1224-3p
- hsa-miR-1307-3p
- hsa-miR-588
- hsa-miR-640
- hsa-miR-4680-5p
- hsa-miR-4284
- hsa-miR-2278
- hsa-miR-4638-5p
- hsa-miR-203b-3p
- hsa-miR-6890-3p
- hsa-miR-6790-3p
- hsa-miR-3663-5p
- hsa-miR-433-3p
- hsa-miR-4701-5p
- hsa-miR-4435
- hsa-miR-6836-3p
